GO term: 90S preribosome
Species: Drosophila melanogaster
Database: Gene Ontology annotations
Description: A large ribonucleoprotein complex considered to be the earliest preribosomal complex. In S. cerevisiae, it has a size of 90S and consists of the 35S pre-rRNA, early-associating ribosomal proteins most of which are part of the small ribosomal subunit, the U3 snoRNA and associated proteins.
Identifier: GO:0030686
Parent terms: is a preribosome
Child terms with annotated genes: Noc1p-Noc2p complex (2); Noc4p-Nop14p complex (2); Pwp2p-containing subcomplex of 90S preribosome (5); UTP-C complex (2); Mpp10 complex (3); PeBoW complex (3)
Aspect: cellular component
Evidence codes: IBA biological aspect of ancestor; IEA electronic annotation

Genes annotated directly (2):
- CG16753 (uncharacterized protein): part of, IEA
- l(3)72Dn (lethal (3) 72Dn): part of, IEA

Genes annotated directly: part of, IBA (8):
- CG1671 (uncharacterized protein)
- CG5645 (uncharacterized protein)
- Tsr1 (Tsr1 ribosome assembly factor)
- CG7728 (uncharacterized protein)
- CG8461 (uncharacterized protein)
- Rlb1 (Rlb1)
- CG4554 (uncharacterized protein)
- CG11123 (uncharacterized protein)

Further genes annotated to more specific terms (17):
Mat89Ba, CG13097, Noc1, CG9799, Noc2, CG6724, CG7246, CG4866, CG12325, CG2875, CG5033, CG11920, CG8064, l(3)07882, CG9107, wcd, CG4364
